Organism: Danio rerio
Source: Alliance of Genome Resources curated wild-type expression
Aspect: zebrafish anatomy

Genes expressed here (1):
- clu (clusterin): (Pharyngula:Prim-25, RNA in situ) PMID:25434681; (Pharyngula:Prim-5, RNA in situ) PMID:25434681

Structure: choroid plexus fourth ventricle
Choroid plexus that is part of the fourth ventricle.
Identifier: ZFA:0001446
Parent terms: is a choroid plexus; part of fourth ventricle
